Organism: Caenorhabditis elegans
Source: Alliance of Genome Resources disease annotations
Evidence codes: IEA electronic annotation

Associated genes (1):
- cogc-8 (Conserved oligomeric Golgi complex subunit 8): implicated via orthology, IEA based on COG8 (Hsa)

Disease: congenital disorder of glycosylation type IIh
A congenital disorder of glycosylation type II that has material basis in a mutation of the COG8 gene on chromosome 16q22.1.
Identifier: DOID:0070260
Synonyms: carbohydrate deficient glycoprotein syndrome type IIh; CDG2H; CDG IIh; CDGIIH; CDG IIIH; COG8-CDG
Parent terms: is a congenital disorder of glycosylation type II; is a autosomal recessive disease
